Organism: Homo sapiens
Source: Enrichr library PFOCR Pathways 2023
Set type: genes read from a pathway figure of a published paper
Resource: https://pfocr.wikipathways.org/

Genes (47):
ACTR2, AMH, CCL19, CCL19-PS1, CCL21, CCL21A, CCL21B, CCL21D, CCL3, CCR2, CCR3, CDA, CSF2, CSF3R, EDA, EDAR, EGF, EPO, FAS, FLT3, FLT4, GM10591, GM12407, GM13304, GM21104,
GM2564, IFNK, IL20, IL22, IL22B, IL23A, IL23R, IL26, IL4, INHBB, KDR, KIT, LEP, LIFR, LTA, LTB, MET, OSM, TNF, TPO, TSLP, XCL2

Gene list: PMC5869528 F10
Study: PMC5869528
